Organism: Homo sapiens
Source: Harmonizome dataset TargetScan Predicted Conserved microRNA Targets
Set type: microRNA
Association: target gene-microRNA associations predicted using conserved miRNA seed sequences
Measurement: association by computational motif search

Genes (160):
ANTXR2, C1QTNF3, CACNG2, CAB39, ADAMTS5, GLTP, ZNF292, MED13, GRIA2, GDF11, NOTCH2, LEMD3, AGBL4, ZNF629, GPRC5C, SMC1A, PAX3, ASCL4, SNAPC3, CALU, LENG9, LRRC19, TGFBR1, ATAD1, EPOP,
HSF5, ACVR1, RNF24, MRPS33, ZNF396, COPS8, PTGER2, PARP16, PACC1, PDGFC, AP1S1, TSC1, HDAC9, UPF2, USP4, ERLIN1, RAB3B, PANK3, UQCC1, HDAC4, RBFOX2, HNRNPA3, TRAPPC11, TCF4, CDK14,
BCL10, CHRNA10, BTF3L4, ACP7, MYOZ3, REV3L, CRKL, EPB41L1, NUFIP2, HAPSTR1, CXCL14, KAT7, GLIS2, PAX7, TMEM183A, NFASC, HELZ, NBEA, MPO, SERP1, GALNT10, ALG9, ACVR2B, ATP8B2, AREL1,
SYS1, AKT2, DNAJC16, C1QL4, ATG2B, IKZF2, EP400, PRELP, UQCRB, IGF2BP1, INPP4B, RBMS2, SSH2, SLC6A2, DNAL1, SPG11, MAPK1, MPLKIP, VSIR, MAP3K13, APBB1, TNP2, DENND10, SLC44A1, RAPGEF2,
SMIM10, EXTL3, CELF2, PLEKHG7, ARID3A, SHANK3, EIF2S1, ALX4, SPTSSA, CALCOCO1, TMEM184B, FMN1, TCEANC2, VASN, DHX35, SOCS6, SEMA5B, CNIH1, VGLL4, SNAP23, CHST2, ZRANB1, CNBP, OCIAD1, MAP3K11,
RARG, USP12, JOSD1, MIDEAS, CBL, SMARCC2, PAQR8, SRD5A3, ARHGEF7, ATF7, ZEB2, ITGA10, KCNIP3, RALGAPB, BAZ2A, ALPK3, SSPN, NXF1, SH3TC2, MEGF9, SCD, PAG1, TNRC6B, BCAT1, MTMR3,
MTDH, PHC3, IL17RA, TMEM127, MLEC, SRSF1, SOX12, RBM8A, FECH, ZNF445

Gene list: hsa-miR-4326
Link: http://www.targetscan.org/cgi-bin/targetscan/vert_70/targetscan.cgi?mirg=hsa-miR-4326
